Organism: Homo sapiens
Source: TFLink, small- and large-scale evidence

Targets (2):
- TFF1 (trefoil factor 1)
- TP53 (tumor protein p53)

Transcription factor: top2beta (DNA topoisomerase II beta)
